# Abnormality of thyroid physiology

Organism: Homo sapiens
Source: Human Phenotype Ontology gene annotations
Further genes annotated only to more specific terms: 449

An abnormal functionality of the thyroid gland.

Genes with this phenotype in their diseases (6):
- CNBP (CCHC-type zinc finger nucleic acid binding protein): Proximal myotonic myopathy (ORPHA:606, occasional)
- CREBBP (CREB binding lysine acetyltransferase): Menke-Hennekam syndrome (ORPHA:592574, very rare)
- CTNS (cystinosin, lysosomal cystine transporter): Infantile nephropathic cystinosis (ORPHA:411629, frequent)
- SLC16A2 (solute carrier family 16 member 2): Allan-Herndon-Dudley syndrome (ORPHA:59, frequent)
- SMARCAL1 (SNF2 related chromatin remodeling annealing helicase 1): Schimke immuno-osseous dysplasia (ORPHA:1830, frequent)
- USP9X (ubiquitin specific peptidase 9 X-linked): intellectual developmental disorder, X-linked 99, syndromic, female-restricted (OMIM:300968, 6/17)

Genes in whose patients this phenotype was looked for and not seen (1):
- GATA4 (GATA binding protein 4): testicular anomalies with or without congenital heart disease (OMIM:615542, 0/3)

Identifier: HP:0002926
Synonyms: Abnormal thyroid function
Parent terms: is a Abnormality of the thyroid gland
Child terms with annotated genes: Hypothyroidism (430); Hyperthyroidism (39); Impaired sensitivity to thyroid hormone (2); Euthyroid hyperthyroxinemia (4); Thyroid defect in oxidation and organification of iodide (6); Impaired sensitivity to thyroid stimulating hormone (1); Positive perchlorate discharge test (6); Abnormal radioactive iodine uptake test result (14); Abnormal circulating thyroid hormone concentration (42); Abnormal TSH response to thyrotrophin-releasing hormone stimulation test (6)
